Pathway: Generic Transcription Pathway
Species: Rattus norvegicus
Database: Reactome, Enrichment Map gene sets
Identifier: 10183745
Note: members projected from human orthologs

Genes (716):
Cnot7 Zfp160 Csnk2a2 Cdk1 Gata1 Taf6 Tbx5 Ppp1r13b Zfp870 Chek2 Taf12 Foxo6 LOC120097457 Supt4h1 Zfp382 Eloa-ps3 Actl6b Rad9a Zfp133 Zfp951 Higd1c Zfp496 Hdac1 Zfp324 Gtf2f1
Zfp112 Ptpn11 Cdkn1c Psma4 Polr2c LOC120098305 Tfap2c Ccnc Ssrp1 Zfp866 Taf9 Brd7 LOC108348302 Psmd6 Kmt5a Polr2b Zfp804b Zfp180 Rmi1 Eloa Rarb Prdm5 Nr6a1 Ccnk Actl6a
Hdac9 Nr1i3 Yaf2 Runx3 Cox8a Zfp78 Zfp212 Zfp746 Mapk14 Zfp267 ENSRNOG00000066901 Zfp354a Eed Nr5a2 Ccnt1 Zfp709l1 Pidd1 Npas4 Npm1 Casp2 Rnf111 Brip1 Tp63 Sgk1 Smarcc2
Tcf7l2 Psma1 Nelfe Zfp141 Gtf2f2 Cnot9 Rxrb Zfp54 Znf740 Ubc Tmem219 Mdm4 Cdkn1b Cycsl2 Zfp398 Psmb6 Runx1 Ppara Zfp143 Csnk2b Zfp386 Kat2b Zfp839 Gatad2a Nelfb
Map2k6 Tp53 Hus1 Lmo3 Pin1 E2f7 Taf7l-ps1 Rfc4 LOC148004472 Arid1a Cdc25c Tp53rka Rragd Usp7 Elob Cox4i1 Ccng1 Dna2 Zfp788 Tgif2 Serpinb13 H2aj Mapk3 H3c15 Crebbp
Gtf2h1 Nr3c1 Rarg Zfp846 Ccnb1 Gpi Mta2 Tp53bp2 Esr1 Zfp773-ps1 Psmd2 Tsc2 Ppp2cb Daxx Nr1h4 Med1 Sirt1 Coxfa4 Chek1 Zfp655 Tead1 Btg2 Lmo2 Cdk5 Pip4k2a
Sirt3 Zfp94l1 Top3a Psmd7 Arnt Prdx2 Kat6a Atad2 Rsl1 LOC120097531 H2bc1 Psmb3 Supt16h H2bc27 Zkscan8 Psmc1 Cox4i2 Ehmt1 Zkscan3 Scml2 Ncor2 Zfp473 Maml1 Rffl Brca1
Ddit4 Cga Nr1i2 Dek Cnot1 Brpf3 Mapkap1 Cnot8 LOC102547287 Mdm2 Elf2 Sin3a Supt5h Ccnt2 Zfp770 LOC120094816 H2bc12 Zfp939 Hdac3 Noc2l Smad4 Smarcd3 Max mt-Co3 Foxo1
Steap3 Notch3 Polr2d Nr3c2 Foxo3 Rfc2 Zfp286a Rad9b Nr4a2 Hdac11 Zfp950l4 Ppp1r13l Cnot6l Cnot3 Zfp446 Akt3 Prkaa1 Smyd2 Zfp189 Esrrg Phc1 Yeats4 Smurf2 Znf846 Zfp641
Cox6b2 Zfp703 Dyrk2 Znf354b Gls2 E2f8 Zfp790l2 Zfp605 Rictor Blm Snw1 Cnot10 Cnot4 Zfp472 Psmb7 Taf15 Zfp12 Ccne2 Nr2e1 Zfp799 H4c1 Zfp455 Cycsl3 Gtf2h5 H2az2
Banp Rabggta Zfp560 Zfp273l-ps1 Polr2e Mtor Nr4a3 Znf750 Kmt2a Rorc Psmd11 L3mbtl2 Ube2d1 Sesn3 Tfdp1 Taf13 Zfp1 Hdac5 Atr Pcgf5 Tp53rkb E2f6 Akt1 Zfp954 Smarcd1
Sp1 Tead4 Psmb5 Rptor Ep300 Plk3 Mbd3 Ar Cox7c Foxo4 Zkscan7 Ctsl Rnf34 Rad1 Gatad2b Pparg Zfp39 Taf1 Gtf2h3 Chm Phc2 Pip4k2b Arid1b Psma2 Hdac2
Lhb Zfpm1 Sumo1 Zfp808l3 Mga Cbfb Thrb Kat2a Cox6a1 Nuak1 Cnot2 Nelfcd Zfp458 ENSRNOG00000067347 Zfp184 Nr2f1 Prkab1 Prkag2 Smarca4 Ing5 Zfp704 Rbpj Tbl1x Bard1 Zkscan5
Polr2f Prmt1 Atrip Cited4 Zfhx3 Hdac4 Zfp534l2 Ercc3 Trim28 Psma5 Zfp26 Suz12 Zkscan4 Zfp385a Ube2i Jmy Tbl1xr1 Rara Taf10 G6pd Zfp629 Rora Kmt2b Aurkb Ccne1
Atm Zfp748 Smad7 Tbp Zkscan1 Eloa-ps1 Psmd12 Zscan25 Cycs Kdm5b Phf20 Zfp263 Smarcd2 Krabd3 Zfp13 Znf845l-ps1 Zfp950 Tcf12 Stk11 Psmb1 Atxn3 Gtf2h2 Rpa2 Exo1 Sesn2
Lbr Sin3b Psmd1 Ywhaq H3f3b Nr4a1 Trim33 Ccnh mt-Co2 Wwox Cox6a2 Rpa1 Taf4 Tal1 Txn1 Tfap2b Smarce1 H2ab2 Bmal1 Chd3 Ezh2 Ccnd2 Prdx1 Zfp667 Psma3
Ing2 Zfp455l1 Elf1 Mre11 Rfc3 Nr0b2 Pcna Rragb Rps27a Nr1h3 Ldb1 Wdr5 Nr0b1 Ctsk Zfp157 Lamtor1 Tcf7 ENSRNOG00000069512 Esr2 Polr2g Ctdp1 Thra Pax5 Zfp483 Cradd
Nr2e3 Prdx5 Cox8c Tigar Cox6b1 Pcgf6 Zfp563 Maml3 Meaf6 Zfp282 Sesn1 Ppp2r5c Zfp764l1 Polr2a Tgif1 Cbx4 Rad17 Foxg1 Zfp317 Igfbp3 Nr1h2 Zfp110 Nr2c2 Mapk11 Tp73
AC109542.1 Zfp869 Bnip3l H2ac4 Zfp111 Psmb2 Rxrg Mlst8 Tpx2 Zfp748-ps1 Rorb Psmd3 Zfp664 Zfp647 Zfp202 Nr5a1 H2ax Nr1d2 Gadd45a Tfap2d Taf4b Cbx6 Lamtor4 Tcf7l1 Ash2l
Abl1 Taf2 Hdac8 Gpx2 Cox5b Ppp2ca Tead3 Polr2j Notch4 Ehmt2 Nr2f6 Cdk12 Setd1b Hnf4a Nr1d1 Rbl1 Taf9b Tfap2e Smarcc1 E2f5 Cbx3 Nrbf2 Cdk6 Zfp37-ps1 Zfp606
Prkag3 Cts7l2 Bax Lef1 Ubbl1 Zfp612 Psma7 Cox7b Polr2i Eloa2l Parp1 Cited1 Tcea1 Gls Zfp717 Usp2 Ell Rmi2 Cnot12 Zfp708 H2ac18 Pou4f1 Eloc Kmt2c Topbp1
Zfp764 Cbx2 Rabggtb Psmc6 Zfp715 Vdr Foxp3 Pip4k2c Zfp354c Src Ctnnb1 Zik1 Pou4f2 Aurka ENSRNOG00000069557 Ppard Hipk1 Zfp52 Sfn mt-Co1 Zfp445 Zfp668 Brd1 Zfp583 Nelfa
Zfp710 ENSRNOG00000062927 Mapkapk5 Men1 Mapk1 Cdk13 Hist1h2bq Tfap2a Maged1 Psmc4 Rheb Pcgf2 Psmc5 Znf426 H2ac10 Setd1a Furin Nr2c1 Rxra Cdk8 Cox7a2l Zfp2 Cdk2 Rbbp5 Znf773
Ube2d3 Zfp696 Psmd13 Arnt2 Zfp689 Ski Taf5 Kat5 Zfp786 Ywhaz Ercc2 Zfp775 Zfp90 Pip4p1 Pbrm1 Mnat1 Ppp2r1a Cpap Cox7a2 Myc L3mbtl1 Zfp68 Kctd1 Cox6c E2f4
Itch Psmb4 Phc3 Ccnd1 Prkab2 Zfp74 Rraga Prr5 Cnot6 Lamtor3 Tead2 Psmc2 Ywhab Zfp394 Bmi1 Psmd8 Zfp169 Zfp780b-ps1 LOC134478826 Cited2 Zfp617 Skil Giot1 Zfp688 Taf7
Smarcb1 Rhno1 Esrra Cdkn1a Rbbp7 Cdk5r1 Epc1 Slc38a9 Gata3 Zfp706 Zfp239l1 Taf11 Rybp Zfp707 Zfp566 Yap1 Nedd4l Prkag1 Ppp2r1b Zfp77 Prmt5 Lamtor5 Psmb6l1 Plk2 Hnf4g
LOC102546572 Tcf3 Zfp470 Ywhae Pgr ENSRNOG00000066475 Tsc1 Brpf1 Ccnd3 Nbn Rnf2 Csnk2a1 Ppm1a Ttc5 Zfp868 Rbbp8 Rpa3 Psmd14 Ccna2 Gsr Wwtr1 Ccna1 Smarca2 Rragc Zfp18
Hdac10 Zfp58 Psmc3 Zfp599 Wrn Chd4 Ring1 Atp1b4 Zfp248 Cdk7 ENSRNOG00000067761 Txnrd1 Pdpk1 Gata2 Tgfb1 Maml2 Zfp950l11 Cdk9 Esrrb Akt2 Psma6 Pml Ywhah Hist1h2bo Cbx8
Ubb Adrm1 Ywhag Zfp658 Smad2 Smurf1 Hist1h2bc Cnot11 Tfdp2 Zfp213 Rad50 Znf431l2 Smad3 Zfp867 Cox5a Rfc5
